Pathway: Axon guidance mediated by semaphorins
Species: Mus musculus
Database: PANTHER Pathway, Enrichment Map gene sets
Identifier: P00007
Note: members projected from human orthologs

Genes (18):
- Arhgef1 (Rho guanine nucleotide exchange factor 1)
- Cdk5 (cyclin dependent kinase 5)
- Crmp1 (collapsin response mediator protein 1)
- Dpys (dihydropyrimidinase)
- Dpysl2 (dihydropyrimidinase-like 2)
- Dpysl4 (dihydropyrimidinase-like 4)
- Dpysl5 (dihydropyrimidinase-like 5)
- Fes (Fes proto-oncogene, tyrosine kinase)
- Frk (fyn-related kinase)
- Fyn (Fyn proto-oncogene, Src family tyrosine kinase)
- Nrp1 (neuropilin 1)
- Pak1 (p21 (RAC1) activated kinase 1)
- Plxnb1 (plexin B1)
- Rac1 (Rac family small GTPase 1)
- Rac2 (Rac family small GTPase 2)
- Rhoa (ras homolog family member A)
- Sema3a (sema domain, immunoglobulin domain (Ig), short basic domain, secreted, (semaphorin) 3A)
- Sema4d (sema domain, immunoglobulin domain (Ig), transmembrane domain (TM) and short cytoplasmic domain, (semaphorin) 4D)
